# urinary tract infection

Organism: Danio rerio
Source: Alliance of Genome Resources disease annotations
Evidence codes: IEA electronic annotation

An urinary system disease that is characterized by an infection in any part of the urinary system, including the kidneys, ureters, bladder or urethra.

Associated genes (10):
- cxcl8a (C-X-C motif chemokine ligand 8a): implicated via orthology, IEA based on CXCL8 (Hsa)
- tlr2 (toll-like receptor 2): implicated via orthology, IEA based on TLR2 (Hsa)
- tlr4ba (toll-like receptor 4b, duplicate a): implicated via orthology, IEA based on TLR4 (Hsa)
- hsp70.1 (heat shock cognate 70-kd protein, tandem duplicate 1): implicated via orthology, IEA based on HSPA1B (Hsa)
- hsp70l (heat shock cognate 70-kd protein, like): implicated via orthology, IEA based on HSPA1B (Hsa)
- il1b (interleukin 1, beta): marker via orthology, IEA based on Il1b (Rno)
- hspa1b (heat shock protein family A (Hsp70) member 1B): implicated via orthology, IEA based on HSPA1B (Hsa)
- cxcl8b.3 (C-X-C motif chemokine ligand 8b, tandem duplicate 3): implicated via orthology, IEA based on CXCL8 (Hsa)
- hsp70.3 (heat shock cognate 70-kd protein, tandem duplicate 3): implicated via orthology, IEA based on HSPA1B (Hsa)
- cxcl8b.1 (C-X-C motif chemokine ligand 8b, tandem duplicate 1): implicated via orthology, IEA based on CXCL8 (Hsa)

Further genes annotated to more specific terms (7):
cd28 mhc1laa mhc1lba mhc1lca mhc1lea mhc1lfa stat6

Identifier: DOID:0080784
Synonyms: urinary tract infections; UTI
Parent terms: is a bacterial infectious disease; is a urinary system disease
Child terms with annotated genes: urinary schistosomiasis (7)
